# beta2-adrenergic receptor activity

Organism: Gallus gallus
Source: Gene Ontology annotations
Aspect: molecular function
Evidence codes: IBA biological aspect of ancestor; IEA electronic annotation

Combining with epinephrine or norepinephrine to initiate a change in cell activity via activation of a G protein, with pharmacological characteristics of beta2-adrenergic receptors.

Genes annotated directly (1):
- A0A8V0YDX3: enables, IEA; IBA

Identifier: GO:0004941
Synonyms: beta2 adrenoceptor
Parent terms: is a beta-adrenergic receptor activity
